# hypoglycemia

Organism: Homo sapiens
Source: Alliance of Genome Resources disease annotations
Evidence codes: IAGP association of genotype and phenotype; IEA electronic annotation; IEP expression pattern; IMP mutant phenotype

A glucose metabolism disease that is characterized by abnormally low levels of blood glucose.

Associated genes (17):
- CRH (corticotropin releasing hormone): implicated via orthology, IEA based on Crh (Rno)
- GRIN2B (glutamate ionotropic receptor NMDA type subunit 2B): marker via orthology, IEA based on Grin2b (Rno)
- TH (tyrosine hydroxylase): marker via orthology, IEA based on Th (Rno)
- HNF4A (hepatocyte nuclear factor 4 alpha): implicated, IAGP PMID:18268044
- AGTR2 (angiotensin II receptor type 2): implicated, IAGP PMID:18328310
- PNMT (phenylethanolamine N-methyltransferase): marker via orthology, IEA based on Pnmt (Rno)
- PPP1R3A (protein phosphatase 1 regulatory subunit 3A): implicated, IAGP PMID:9814479
- ABCC8 (ATP binding cassette subfamily C member 8): implicated via orthology, IEA based on Abcc8 (Rno)
- CDK7 (cyclin dependent kinase 7): implicated via orthology, IEA based on KIN28 (Sce)
- CYP2C9 (cytochrome P450 family 2 subfamily C member 9): implicated, IAGP PMID:15963101
- CTNS (cystinosin, lysosomal cystine transporter): implicated via orthology, IEA based on ERS1 (Sce)
- AKT2 (AKT serine/threonine kinase 2): implicated, IAGP PMID:21979934
- GCK (glucokinase): implicated, IAGP PMID:9435328
- UCP3 (uncoupling protein 3): implicated, IMP PMID:10935638
- PRL (prolactin): marker, IEP PMID:16617309
- GLUD1 (glutamate dehydrogenase 1): implicated, IAGP PMID:10636977
- EPO (erythropoietin): marker, IEP PMID:19211168

Further genes annotated to more specific terms (13):
- INSR (insulin receptor)
- KCNJ11 (potassium inwardly rectifying channel subfamily J member 11)
- TBX19 (T-box transcription factor 19)
- HK2 (hexokinase 2)
- HK3 (hexokinase 3)
- HK1 (hexokinase 1)
- HKDC1 (hexokinase domain containing 1)
- HMGCS2 (3-hydroxy-3-methylglutaryl-CoA synthase 2)
- HADH (hydroxyacyl-CoA dehydrogenase)
- CPT1A (carnitine palmitoyltransferase 1A)
- SLC25A36 (solute carrier family 25 member 36)
- SLC16A1 (solute carrier family 16 member 1)
- SLC25A33 (solute carrier family 25 member 33)

Identifier: DOID:9993
Synonyms: Fasting Hypoglycemia; hypoglycaemia; Postabsorptive Hypoglycemia; Postprandial Hypoglycemia; Reactive Hypoglycemia
Parent terms: is a endocrine pancreas disease; is a glucose metabolism disease
Child terms with annotated genes: adrenocorticotropic hormone deficiency (1); HMG-CoA synthase 2 deficiency (1); carnitine palmitoyltransferase I deficiency (1); leucine-sensitive hypoglycemia of infancy (1); hypoinsulinemic hypoglycemia with hemihypertrophy (1); hyperinsulinemic hypoglycemia (14)
